CCT8
Saccharomyces cerevisiae, Enrichr library PPI Hub Proteins

Set type: proteins that physically interact with the named protein or belong to its complex
Resource: http://amp.pharm.mssm.edu/X2K

Genes (232):
AAP1, ACC1, ACO1, ACT1, ACTB, ADA2, ADR1, ADY3, AFG3, AHA1, AMA1, APA2, APD1, APE2, ARC40, ARO1, ARP2, ARP3, ASN2, ATG11, AVO1, BOL2, BUL1, CCZ1, CDC19,
CDC20, CDC24, CDC34, CDK9, CEX1, CFT1, CHS3, CIC1, CTR9, CTTNBP2, CUL3, DBP2, DBP7, DIA2, DLD3, DNM1, DST1, EAF1, EAF5, ECM16, ECM29, EDC2, ELP3, ENO1, ENO2,
ERB1, ERG5, ESF1, ESF2, FAR3, FIP1, FMP40, GABARAPL1, GCD11, GCN2, GCN3, GCY1, GDH1, GLT1, GLYQS, GRC3, GRR1, GUK1, GVP36, HCA4, HGH1, HOF1, HOS2, HOS3, HRT3,
HSP150, HSP42, HSP78, HSP82, HST3, HTA2, HUL5, IDP3, IGBP1, ILV5, IZH3, KIC1, KIN1, LAA1, LTE1, MAK21, MAP1LC3A, MAP3K1, MAP3K3, MAPK13, MEPCE, MOBKL3, MRF1, MRP7, MRPL3,
MRPL32, MSH1, MSS2, MTQ1, MTR4, MVP1, MYC, NAT1, NFS1, NIP100, NMD2, NOC2, NOG1, NOG2, NOP13, NOP7, NPA3, NRG2, NUP133, OCT1, OSM1, PDC1, PET9, PFK26, PGK1,
PHO4, PIH1, PKH3, PLP2, PMD1, PPP2CA, PPP2CB, PPP2R2C, PPP4C, PRE5, PRP19, PRP22, PRP43, PSA1, PSY2, QRI7, RAD1, RELA, RET2, RFC2, RFWD2, RGT2, RIF2, RKM4, RLP7,
RPF2, RPL1A, RPL22A, RPL9B, RPN13, RPS26B, RPT5, RPT6, RRP43, RRP5, RSC4, SAC3, SAM2, SBE22, SBP1, SEC28, SEM1, SEN1, SER2, SET2, SET6, SFA1, SFI1, SFL1, SHP1,
SIS1, SKG3, SKI2, SKI3, SLF1, SMC1, SMC3, SMC6, SNT1, SPO14, SPT14, SRO9, SSA1, SSA2, SSB1, SSE1, SSF1, SSQ1, STK24, STRN, STRN3, STRN4, TAF12, TBK1, TCP1,
TDH3, TEF1, TFC1, TFC7, TIM50, TP63, TPN1, TRAF3IP3, TRF5, TRL1, TRS85, TSC11, UBA1, UBP2, UFD4, UGP1, URA2, URA3, USO1, UTP10, UTP20, UTP22, VID27, VTC3, YAK1,
YEF3, YOR1, YTA7, YTM1, YWHAB, YWHAZ, ZWF1
